Organism: Mus musculus
Source: miEAA, GO Annotations indirect mature

microRNAs (1):
mmu-let-7b-5p

microRNA set: aminoacylase activity (GO:0004046)
